Organism: Homo sapiens
Source: Enrichr library HuBMAP ASCTplusB augmented 2022
Set type: marker genes of a cell type
Resource: https://hubmapconsortium.github.io/ccf-asct-reporter/

Genes (102):
FCGR3A FUT4 RP11-270B14.1 RP11-270C12.3 RP11-270F18.2 RP11-270L13.1 RP11-270M14.1 RP11-271C24.3 RP11-271K11.1 RP11-271K11.5 RP11-271K11.6 RP11-272G22.1 RP11-272G22.2 RP11-272G22.3 RP11-272J7.6 RP11-272L13.2 RP11-272L13.4 RP11-272M24.2 RP11-272P10.3 RP11-273P3.1 RP11-274B18.3 RP11-274B21.1 RP11-274B21.12 RP11-274B21.13 RP11-274B21.2
RP11-274B21.3 RP11-274B21.4 RP11-274B21.5 RP11-274E6.1 RP11-274E7.1 RP11-274E7.2 RP11-274J15.2 RP11-281B1.2 RP11-281H11.2 RP11-281J9.1 RP11-281O15.2 RP11-281O15.5 RP11-281O15.7 RP11-281P11.1 RP11-282M16.1 RP11-282M24.1 RP11-283C24.2 RP11-284B18.3 RP11-284H12.1 RP11-284L19.1 RP11-285A15.1 RP11-285M22.2 RP11-286B5.1 RP11-286H14.1 RP11-286H14.2
RP11-286H14.4 RP11-286N22.8 RP11-287D1.3 RP11-287F9.1 RP11-287J9.1 RP11-288C17.1 RP11-288C17.3 RP11-288D15.1 RP11-288E14.2 RP11-288G3.3 RP11-288G3.4 RP11-288H12.3 RP11-288K12.1 RP11-289A15.1 RP11-289E15.1 RP11-289I10.2 RP11-289I10.3 RP11-289K10.1 RP11-28B23.1 RP11-28O3.1 RP11-28P17.3 RP11-290D2.5 RP11-290H9.2 RP11-290I21.2 RP11-290L1.4
RP11-290L1.6 RP11-290L1.7 RP11-290L7.3 RP11-290L7.5 RP11-290O12.1 RP11-290P14.2 RP11-291C6.1 RP11-291H24.1 RP11-291L19.1 RP11-291L22.9 RP11-291O7.1 RP11-292B8.2 RP11-292I17.1 RP11-292K15.1 RP11-292K15.2 RP11-293A21.2 RP11-293B20.2 RP11-293B7.1 RP11-293D9.2 RP11-293F5.8 RP11-293G6__B.8 RP11-293I14.2 RP11-293K19.1 RP11-294C11.1 RP11-294C11.10
RP11-294C11.11 RP11-294C11.3

Gene set: Mature neutrophil - Large Intestine
